embryonic digestive tract morphogenesis (GO:0048557)
Caenorhabditis elegans, WormEnrichr library GO Biological Process AutoRIF

Set type: genes linked to the term through PubMed papers that mention both

Genes (94):
unc-53, mes-2, sym-4, lev-11, tbx-43, ubc-18, erm-1, unc-5, sax-7, mig-14, tam-1, ten-1, eps-8, ooc-5, dig-1, let-413, cpz-1, unc-34, ari-1.1, sos-1, dlg-1, sax-3, hlh-8, mec-8, hpl-2,
gex-3, unc-73, pha-2, lin-35, cdh-3, sfa-1, spc-1, unc-61, peb-1, end-3, wee-1.1, mel-11, ceh-22, wve-1, nmy-1, dsh-2, pha-4, pop-1, elt-7, mlt-10, tbx-35, egl-15, ooc-3, ges-1, unc-51,
hlh-6, unc-94, ajm-1, skn-1, sup-35, vang-1, ced-10, unc-52, ceh-13, pha-1, hpl-1, skp-1, cdc-25.1, sym-3, mdl-1, mxl-1, lin-26, inx-3, elt-2, elt-3, gex-2, fbn-1, apx-1, sdz-23, ceh-43,
myo-2, ifb-2, unc-129, sup-37, pie-1, pal-1, cul-1, end-1, elt-1, hmp-1, pad-2, unc-39, sma-1, pho-1, lin-23, mes-4, sup-36, ins-7, daf-16
